# elongator holoenzyme complex

Organism: Gallus gallus
Source: Gene Ontology annotations
Aspect: cellular component
Evidence codes: IBA biological aspect of ancestor; IEA electronic annotation

A heterohexameric protein complex composed two discrete heterotrimeric subcomplexes that is involved in modification of wobble nucleosides in tRNA.

Genes annotated directly (1):
- ELP3 (elongator acetyltransferase complex subunit 3): part of, IBA

Genes annotated directly: part of, IEA; IBA (4):
ELP2 IKBKAP ELP6 ELP4

Identifier: GO:0033588
Parent terms: is a intracellular protein-containing complex; is a catalytic complex
